Organism: Homo sapiens
Source: ChEA3 tissue library, circulatory
Content: genes co-expressed with the factor in samples of this tissue

Co-expressed genes (300):
ATF5, ZFAND3, DVL3, CTIF, TESK1, BCL9L, AC234582.1, CUEDC1, SORBS3, BCL3, TBC1D20, PRAF2, BET1L, RP11-295K3.1, TFE3, AC138969.4, EFEMP2, SYVN1, NFIX, SMARCD3, NRSN2, TMEM8B, ZFPM1, HM13, PACS1,
SLC6A9, TMEM198, CRTC1, KCTD11, PPDPF, MAPK7, BAHCC1, RING1, MRTFA, PLPPR2, TMEM59L, ZNF865, TGM1, SNHG32, SYDE1, FZD2, CDK20, RCOR2, RAB24, PDLIM7, RUSC2, ADM2, SESN2, NUMBL, LHPP,
PIK3R2, RUSF1, CCDC9, R3HDM4, DMPK, LRRC73, PDLIM2, ZER1, CILP2, TIMP2, GRIN2D, CYB5R3, PIGT, LY6E, CALML6, CLIP3, SERPINE2, NR1D1, SLC1A5, GPAA1, THBS3, SIX5, CD81, HSPB6, INAFM1,
SKI, GGT7, MN1, GRINA, ARL4D, ACOT2, SSH3, TBC1D17, PGRMC2, ORMDL3, NXPH4, FNDC10, FHIP2B, CFAP410, MAPRE3, GJC2, CERCAM, CHAC1, HEBP1, IFITM3, SRF, ANXA11, SCAMP4, FAAP20, PMM1,
ATP6V0C, SCAF1, COL1A1, PCOLCE, PHLDA3, CNOT12, RNF187, GPC1, SDC3, EMD, ASIC1, EPHB3, LOXL1, CREB3L1, VASN, MMP23B, RBCK1, C1orf122, C1orf198, PCDHGC3, PCBP4, PPARD, TEAD3, CACNB1, SLC38A12,
ZNF503, SAMD4B, APC2, LMF2, ARFGAP1, LTBP3, PKDCC, FAM86EP, UBALD1, C11orf24, EPS8L2, FSTL3, PARP3, RARG, POLR3H, ZBTB4, FHL3, TAFA5, ECM1, SOD3, ATP13A1, SEPTIN9, ZNF580, FKBP8, SRM,
EPHX1, MORN4, IER5L, ZCCHC24, CRLF1, RTL8C, KLF16, CYTH3, SLC6A8, SELENOM, SIDT2, SCARF2, CRAT, IFITM10, ARID3C, MGRN1, RP4-740C4.5, HPD, CSF1, RHBDD2, GORASP2, BACE1, NAA60, MYL9, ERBB2,
MXRA8, COPZ2, NATD1, ZNF275, CSNK1D, MLF2, DNPEP, BMP1, PRCC, WIZ, RAB3IL1, MNT, PODN, ZNF777, CHID1, SHISA4, NCKIPSD, ATP6V1B1, TM6SF2, FAM234A, TTC7A, SLC35C1, TNRC18, OTUD5, FBLN2,
NCDN, TBC1D10A, AKT1S1, NLGN2, PCK2, MTFR1L, LARP6, RNH1, PLEKHH3, TBC1D25, PSD2, TMEM256-PLSCR3, B3GNT9, COL5A1, RTL8A, PLXNB2, PIANP, VEGFB, GLI2, NCOR2, RASSF1, PRKCSH, ZYX, JOSD2, TP53I11,
SPPL2B, MAP1LC3A, COL6A1, TMEM214, MDGA1, TGFB1I1, STX5, RIN3, ABHD14B, CMKLR2, GPR137, CAMTA2, ARHGAP1, ALG3, MANBAL, APLP1, ASS1, TEF, MLLT1, PITX3, EPB41L1, CC2D1A, MMP23A, COL6A2, SLC39A7,
RAB34, TICAM1, YBEY, POM121C, MARVELD1, MGAT1, CCDC92, DYNLL2, ASNS, TFG, SLIT3, SSC5D, ABHD4, TSKS, GSX2, SLC7A5, UBE2E2, ITGA11, MEIS3, INHA, ROGDI, VSIR, SEZ6L2, SRPRA, NPR2,
CST3, PSAT1, NUCB1, CLPTM1, C22orf46P, DENND2B, AP2A1, STAC3, GMPPA, AGPAT1, B4GALT2, RARA, ZNF668, CPA1, SHB, KAZALD1, PRPH2, ZNF703, CTSD, TRIP6, CDKN2A, FBRS, NAPA, AMOTL2, ZNF628

Transcription factor: GLIS2 (GLIS family zinc finger 2)
